BOLA1 (Homo sapiens): relations recorded in curated interaction databases

BOLA1 interacts with ABHD11 (BioGRID) [PMID 27499296]; APP (BioGRID) [PMID 21832049]; BCKDHA (BioGRID) [PMID 27499296]; BIRC2 (IntAct/BioGRID) [PMID 25416956, 31515488, 32296183]; BIRC7 (IntAct/BioGRID) [PMID 32296183]; BOLA3 (BioGRID) [PMID 26344197]; C1orf94 (IntAct/BioGRID) [PMID 25416956]; CIAPIN1 (IntAct/BioGRID) [PMID 26186194, 28514442, 33961781]; COMMD8 (IntAct/BioGRID) [PMID 28514442, 33961781]; DHRS4 (BioGRID) [PMID 27499296]; ECH1 (BioGRID) [PMID 27499296]; GFM1 (BioGRID) [PMID 27499296]; GLRX3 (IntAct/BioGRID) [PMID 25416956, 26186194, 28514442, 29892012, 32296183, 33961781]; GLRX5 (BioGRID) [PMID 26344197, 27499296, 27532772, 27532773, 33961781]; HDX (IntAct/BioGRID) [PMID 32296183]; HNF4A (BIND) [PMID 14988562]; NFU1 (IntAct) [PMID 27532772]; PCBP1 (BioGRID) [PMID 26344197]; PLSCR1 (IntAct/BioGRID) [PMID 28514442, 33961781]; PMPCA (BioGRID) [PMID 27499296]; PMPCB (BioGRID) [PMID 27499296]; PTP4A1 (BioGRID) [PMID 33961781]; RAB17 (IntAct/BioGRID) [PMID 28514442, 33961781]; RGS20 (IntAct/BioGRID) [PMID 17353931, 28514442, 33961781]; SLC25A41 (IntAct/BioGRID) [PMID 26186194, 28514442, 33961781].
BOLA1 interacts with SLC25A51 (BioGRID) [PMID 27499296]; SPTB (BioGRID) [PMID 33961781]; TINAG (IntAct/BioGRID) [PMID 28514442]; TRUB2 (BioGRID) [PMID 27499296]; TXNRD3 (IntAct/BioGRID) [PMID 32296183]; UROS (IntAct/BioGRID) [PMID 26186194, 28514442, 33961781]; XIAP (IntAct/BioGRID) [PMID 32296183]; YTHDC1 (BioGRID) [PMID 34048709]; ZNF572 (IntAct/BioGRID) [PMID 32296183].
BOLA1 is affected by di-mu-sulfido-diiron(2+) (IntAct) [PMID 14681455, 22746225, 27532772, 32910989]; glutathione (IntAct) [PMID 14681455, 22746225, 27532772, 32910989].
BOLA1 is in a complex with GLRX5 (IntAct) [PMID 14681455, 22746225, 27532772, 32910989].